Organism: Mus musculus
Source: CellMarker 2.0
Tissue: Skin
Condition: normal

Marker genes (2):
- Acta1 (actin alpha 1, skeletal muscle): experiment (PMID 32109378)
- Des (desmin): experiment (PMID 32109378)

Cell type: Skeletal muscle cell, Skin
Cell Ontology: CL:0000188
Papers: The Molecular Anatomy of Mouse Skin during Hair Growth and Rest. Cell stem cell 2020 (PMID 32109378)
